Transcription factor: UBP1 (upstream binding protein 1)
Species: Homo sapiens
Database: ChEA3 tissue library, other lower GI
Content: genes co-expressed with the factor in samples of this tissue

Co-expressed genes (300):
WAC, UBQLN1, ZMYND11, HNRNPH2, PPP3R1, PAIP1, PDCD6IP, FOXJ3, PHF10, PUM2, ZNF664, RPRD1B, YWHAQ, SLC71A1, GRSF1, PPP3CB, BTBD1, SEPTIN2, RAB10, ZC3H7A, FAM120A, MED14, GSPT1, MAT2A, TM9SF2,
MARCHF5, SLC71A2, TNKS2, LANCL1, FBXW2, WDR26, UBTD2, YWHAG, PICALM, IPO8, SAP30L, RAB6A, UBE4A, CPOX, RAB14, UBE2J1, CUL3, FUBP3, USO1, TMED2, SOS1, PAFAH1B1, FAM20B, DDX3X, PJA2,
G3BP2, SEL1L, TOMM70, DESI2, NFYA, PRDM10, UBA3, KDELR2, SP1, CNOT8, HNRNPK, CUL4A, SACM1L, RNF11, CNOT6, EIF2A, EFR3A, CREBZF, C2CD5, COPB1, SERINC1, FAM8A1, FAM111A, SNX3, RNF38,
UBE2D3, NPEPPS, CSDE1, PDE8A, UBE2G1, EFCAB14, TWF1, TAB2, MAP3K7, UBR7, RANBP9, FBXO11, MEX3C, C5orf15, ZKSCAN8, KCTD9, CLDND1, PPP4R3B, KLHL12, CDKN1B, LEMD3, PLRG1, MCMBP, PAK2, SRP9,
SLC25A46, PTPN11, RAB1A, VAMP7, ZBTB2, EIF3E, PRRC1, TMEM87B, BICRAL, WDFY1, MSL1, NEMP1, ZFP91, UBA5, SCYL2, WDR11, MINPP1, CD46, BPNT2, ETV3, PITPNB, IARS2, HS2ST1, SNX1, SEPTIN10,
PPP4R3A, SRSF1, ITPRID2, ATAD1, MARCHF6, EGLN1, PRKAR1A, ARMCX3, OGT, VAPA, AP1G1, SCARB2, SRSF6, HIBADH, AK3, GDI2, WDR48, ZNF12, CGGBP1, RNF139, CDC23, RCOR3, EWSR1, CDC50A, YWHAZ,
EIF4G2, ZC3H11A, NRAS, FBXL3, TBC1D9, SARAF, NSF, SLC7A6, POGK, RYK, ZFAND5, UBL3, ATPAF1, FHIP2A, CPNE3, ZNF655, RB1, ABCB10, FAM168B, POLR2B, ABI1, SS18, LRP11, PNRC2, PRKAA1,
YTHDC2, TARBP1, CUL2, ZXDB, FEM1B, DCTN4, GSK3B, TENT2, ATP6V1C1, GNA13, RALGAPB, ARF6, CUL4B, ITGB1, KCTD3, RBM18, TMED7, CDV3, SEC24B, POGLUT3, YES1, OXSR1, ORMDL1, MBTD1, CCDC6,
MTMR1, MEF2A, PTGR3, ZNF146, HP1BP3, CSTF2T, ACTR3, STT3B, CCDC50, SUPT7L, HIPK1, TTC13, GABPA, PPP2CB, POLR2M, CDK8, OPA1, IREB2, DDX42, TMEM181, PLPP6, SF3B1, TMX3, AIDA, TFG,
PDIA3, SRSF5, NDFIP1, ELP1, SNX2, PRPF39, SLC30A9, ZBTB1, FMR1, GTF3C4, CANX, PCMTD2, KLHL9, CTSO, FAR1, SMARCA5, TRIM44, SMAD4, INTS6L, IPO7, CD164, ZBTB33, ZFP62, ETF1, NUP50,
NEK7, BMI1, OSBPL11, NCKAP1, KIF5B, ELF1, DYNC1LI2, MOSPD2, ZMPSTE24, ZBTB5, EIF5, RCBTB1, PYURF, OSBPL3, FBXO3, RBM27, MED23, MMUT, COG3, CLDN12, PGM3, BIVM-ERCC5, C6orf120, TRMT1L, ATP6AP2,
TOP2B, TMEM200A, DPP8, RCOR1, ZSCAN26, DDX5, USPL1, IMPACT, PRKCI, STRN, AZIN1, DDX47, SLC35B3, DLD, USP12, DARS2, CMTR2, MAP2K4, CEP120, DHX15, DDX17, MARF1, TRAPPC13, FAN1, MAPK8
